Transcription factor: CLOCK (clock circadian regulator)
Species: Homo sapiens
Database: ChEA3 tissue library, urinary
Content: genes co-expressed with the factor in samples of this tissue

Co-expressed genes (300):
MAP3K2 ZNF654 USF3 ASH1L USP34 INO80D BLTP1 SOS1 FRYL RC3H1 TET2 ATAD2B ASXL2 GDAP2 ZBED6 NBEAL1 ELK4 SETD2 ITSN2 STRN BMPR2 DENND1B PUM2 PIK3CA MBD5
ROCK2 GGNBP1 WDFY3 BIRC6 DNAJB14 DCUN1D1 VPS13D ZBTB41 RAPH1 ZNF148 BAZ2B CCNT2 ARAP2 RASA2 PIKFYVE NF1 AAK1 SEC24B TRIP12 EDEM3 GSK3B ERBIN EVI5 SESTD1 RP11-176H8.1
ARID2 OMG KMT2C NIPBL TBL1XR1 CHD9 PDS5A PPP4R3B ARMC8 TBCK CEP350 RP11-393I2.2 HEATR5B VCPIP1 CENPC USP15 RABGAP1L AC026348.1 CRYBG3 EXOC1 RP11-479F13.1 LPP RELCH MKLN1 GCSAM
FHIP1A KPNA4 ANKRD17 RP11-539G18.1 MTCO3P11 ZNF292 RASAL2 GOLGB1 REV1 NOTCH2NLA DNAJC13 EPS15 CNOT6L ATP11B ATR PSME4 RP11-453N18.1 UBR3 HYCC2 SLC25A39P1 LRBA MARCHF1 NONOP2 SNX13 ZNF800
SCAF11 PFN1P2 PARP8 EEA1 PTPN4 ZNF407 UHMK1 RPL7L1P10 FBXO11 TMEM131 SLC10A7 PRSS48 ATXN7 RUFY2 RP11-553D4.2 RICTOR SMG1 STAM2 RFX7 TMEM14EP ZMYM6 VPS13B TLK1 TMPPE MON2
BRAF RP1-37M3.8 RAPGEF2 ZFC3H1 RP11-767L7.2 LNPEP CYCSP4 TASOR SPICE1 ALMS1 VPS8 RP11-420A21.1 AKAP11 PBRM1 GCSAML BRWD3 RP11-454F8.2 ZBTB37 MRTFB OR7A19P HECTD1 BMP2K ILF2P1 SIDT1 GOLGA4
MAP4K3 VPS13C CDC73 ACAP2 GCC2 HSPBAP1 AC006461.2 PRRC2C AC024560.3 ZNF141 NCKAP1 MAB21L2 GPR75 TSGA10 SP3 RCOR3 HELZ AFF1 PATJ MIER1 EPC2 RP11-74D7.1 MAPK10 ARFGEF1 BTBD8
OTUD4 CLASP1 HNRNPRP1 SPG11 MYSM1 REL WDR26 BLZF1 RP11-10L12.2 LNPK MAN1A2 POGLUT1 RP11-46A10.8 RALGAPA1 AGFG1 TNRC6B CCDC186 AFG2A BOD1L1 PRDM2 MGA FTH1P24 ANAPC4 IFNW1 RP11-274B21.1
DENND4A AC091492.2 ARID1B SLMAP ZNF836 RP1-224A6.8 RPL9P30 LRRTM2 ARHGAP5 PDHA1P1 CCSER1 RALGAPB AFF4 RALGPS2 SLC9C1 CLHC1 MBNL1 SKIL USP53 SPATA31G1 SLAIN2 KCNMB3 RP13-1056D16.2 AC079807.3 GPR52
BPTF COX5BP3 KANSL1L POU5F2 AGO4 KLHL24 NCOA1 STXBP5 RP11-379F4.1 NEMP2 DUTP7 VPS54 ZNF644 RP11-351O1.4 USP24 MFSD6 TOGARAM1 DDX18P1 ZMYM2 TENT2 RP11-332O19.2 NDUFS5P1 THRB MARK2P8 TRIP11
ZDHHC21 NFAT5 BNIP3P42 POC1B RP1-21O18.3 AC023271.1 LCORL RP11-216N14.7 DDI2 BRD10 EOGT SMCHD1 B3GALT2 KIDINS220 FBXL4 ERCC6 MYCBP2 ZNF708 MLH3 EEF1A1P32 TRNT1 ZNF852 FNIP1 KLF3 ZNF91
DICER1 MTF1 ADGB INSYN2A AC124914.3 RP11-46A10.6 FOXN2 TNPO1P1 NPAP1 TIGD1 REST RP11-423E7.1 AP004289.2 TULP4 KMT2E SCYL3 BBX LIN54 AKAP19 TACR1 RGPD8 NFIA RP11-177N22.2 ANKRD28 NUFIP2
